# receptor catabolic process

Organism: Homo sapiens
Source: Harmonizome dataset GO Biological Process Annotations 2015
Set type: biological process

The chemical reactions and pathways resulting in the breakdown of a receptor molecule, a macromolecule that undergoes combination with a hormone, neurotransmitter, drug or intracellular messenger to initiate a change in cell function. (Gene Ontology, GO_0032801)

Genes (13):
- BECN2 (beclin 2)
- CAPN1 (calpain 1)
- CDK5 (cyclin dependent kinase 5)
- GPRASP1 (G protein-coupled receptor associated sorting protein 1)
- KIF16B (kinesin family member 16B)
- LGMN (legumain)
- NEDD4 (NEDD4 E3 ubiquitin protein ligase)
- PCSK9 (proprotein convertase subtilisin/kexin type 9)
- RNF43 (ring finger protein 43)
- SMURF1 (SMAD specific E3 ubiquitin protein ligase 1)
- SNX25 (sorting nexin 25)
- TGFB1 (transforming growth factor beta 1)
- ZNRF3 (zinc and ring finger 3)

Link: http://amigo.geneontology.org/amigo/term/GO:0032801
